Organism: Homo sapiens
Source: DisGeNET, all sources
Class: Disease or Syndrome

Score 0.3 or more (4):
XRCC1, CSF3, NBN, IFNA2

Score below 0.1, mostly text-mined (55):
FGF7 TNF ALB DPYD EGF EPO MTHFR ABCB1 AGT APEH CCND1 ABCC2 CSF2 CYP2B6 ESR1 FGF2 MTOR XRCC6 GSK3B H2AX HMGB1 IKBKB IL1A IL1B CXCL8
CXCR2 IL17A SMAD7 MTX1 NARS1 CNOT4 PECAM1 PPARG RAD51 NR4A2 RRM1 SCT TFF3 TGFB1 TNFRSF1A TYMS XRCC3 XRCC5 LGR5 TBC1D9 SIRT1 FBXO3 GHRL GRHL3 DMRTA1
SPNS1 MIR200C MIR1206 MIR2053 PERCC1

Disease: Oral Mucositis
UMLS: C1568868
